# abnormal filopodium morphology

Organism: Xenopus laevis
Source: Xenbase phenotype annotations

Any unspecified morphological anomaly of the filopodium, such as, for example, abnormal shape or colour.

Genes whose perturbation gives this phenotype (2):
- cav1.L (caveolin 1 L homeolog): morpholino injection PMID:33020520
- cav1.S (caveolin 1 S homeolog): morpholino injection PMID:33020520

Identifier: XPO:0107399
Synonyms: abnormal morphology of filopodium
